Organism: Rattus norvegicus
Source: Rat Genome Database disease ontology annotations
Evidence codes: ISO sequence orthology; ISS sequence or structural similarity

Genes annotated directly (3):
- Apoc2 (apolipoprotein C2): ISO from CTD
- Lpl: ISO from CTD; ISO from OMIM; ISO from ClinVar PMID:10359734; 5 more
- Phkg2 (phosphorylase kinase catalytic subunit gamma 2): ISO from ClinVar PMID:25266922

Further genes annotated to more specific terms (1):
Gpihbp1

Disease: familial lipoprotein lipase deficiency
A familial hyperlipemia characterized by a deficiency of the enzyme lipoprotein lipase and the subsequent build up of chylomicrons and increased plasma concentration of triglycerides.
Identifier: DOID:14118
Synonyms: Burger Grutz Syndrome; Burger-Grutz syndromes; C-II Anapolipoproteinemia; C-II anapolipoproteinemias; Essential Familial Hyperlipemia; essential familial hyperlipemias
Parent terms: is a autosomal recessive disease; is a familial chylomicronemia syndrome; is a Hyperlipoproteinemias
Child terms with annotated genes: familial GPIHBP1 deficiency (1); Familial Hyperchylomicronemia Syndrome (1)
